Organism: Homo sapiens
Source: Harmonizome dataset GeneRIF Biological Term Annotations
Set type: biological term
Association: gene-biological term associations from literature-supported statements describing functions of genes
Measurement: association by literature curation

Genes (449):
ABCB1, ABCC4, ADAR, ADM, AFP, AGO2, AHR, AICDA, AKT1, ALK, ANO1, ANXA2, APC, APEX1, APOC3, APP, AR, ARAF, ARF6, ARID1B, ASS1, ATAD2, ATF2, AURKA, AXIN1,
BAX, BCAT1, BCL2, BCL2L1, BCL2L11, BCL2L2, BCL3, BCL6, BIN1, BIRC5, BLK, BMI1, BMP2, BRCA1, BRCA2, BRD7, BYSL, CALCA, CAPNS1, CAPZA1, CASP2, CASP3, CASP8, CAST, CAV1,
CCAR1, CCAT1, CCN1, CCNA2, CCNB1, CCND1, CCNE1, CCNE2, CCNG1, CD19, CD44, CDC42, CDC73, CDCA7, CDH1, CDK1, CDK2, CDK4, CDK5, CDK9, CDKN1A, CDKN1B, CDKN2A, CDKN2B, CDR2,
CDX1, CDX2, CEBPE, CES2, CILK1, CIP2A, CNBP, CPEB1, CREB1, CSF1, CSF1R, CSF2, CTBP2, CTCF, CTNNB1, CTNNBIP1, CXCL12, CXCL13, DDX6, DEFB1, DKC1, DKK1, DKK3, DLX4, DNAJB2,
DPP4, DPP7, DTD1, DYRK2, E2F1, EBNA1BP2, EDN1, EGFR, EIF4A2, EIF4E, EIF4G1, EIF5A2, ELAVL1, ENG, ENO1, EP300, EPCAM, ERBB2, ERCC2, ERCC3, ERF, ESR1, ESRRA, ETS2, ETV3,
EZH2, FABP4, FAS, FASLG, FBXO8, FBXW7, FGFR1, FLT1, FOS, FOXM1, FOXO1, FOXO3, FOXO6, FRAT1, FUBP1, FUBP3, FUSE, G3BP1, GABRA1, GATA1, GATA2, GHET1, GJA1, GLI1, GLIPR1,
GLS, GP1BA, GPC3, GPNMB, GRHL2, GSK3B, GTF2H4, H2AZ1, HBP1, HDAC1, HDAC2, HDAC3, HDAC6, HDAC7, HDAC9, HEPACAM, HGF, HIF1A, HK2, HMGB1, HNF4A, HNRNPA1, HNRNPA2B1, HNRNPC, HNRNPD,
HRAS, HSP90AA1, HSPD1, HTATIP2, ID1, ID2, IDH1, IFI16, IFNG, IGF2, IGF2BP1, IGF2BP3, IL1R1, IL21, IL3, IL5, IL6ST, IMPDH2, ING4, IPO7, IRF4, ITCH, ITGA6, ITGAV, ITGB1,
ITGB4, JAK1, JAK2, JUN, JUND, JUP, KAT2A, KAT2B, KAT5, KDM1A, KIF5B, KLF11, KLF4, KLF6, KPNA2, KRAS, LEF1, LEP, LYAR, MAML1, MAP2K1, MAP2K2, MAP3K5, MAPK1, MAPK14,
MAPK8, MAPK9, MAPKAPK2, MAX, MCAM, MCM7, MCM8, MEN1, MET, MIR122, MIR1245A, MIR145, MIR17, MIR17HG, MIR182, MIR184, MIR185, MIR18A, MIR196B, MIR19A, MIR19B1, MIR200C, MIR205, MIR20A, MIR211,
MIR22, MIR23A, MIR24-1, MIR24-2, MIR26A1, MIR27A, MIR29A, MIR29B1, MIR29C, MIR33B, MIR34A, MIR34C, MIR449C, MIR494, MIR548M, MIR92A1, MIRLET7A1, MIRLET7G, MITF, MKI67, MNT, MS4A1, MTA1, MTOR, MXD1,
MXD4, MXI1, MYB, MYBBP1A, MYBL2, MYC, MYCBP, MYCN, MYCT1, NANOG, NBN, NCAM1, NDRG1, NDUFAF2, NFATC1, NFATC2, NFE2L2, NFKB1, NFKB2, NME1, NME2, NMI, NOP16, NOTCH1, NOTCH3,
NPM1, NRAS, NSUN2, NUCLEOLIN, OGT, OSM, OVOL2, PARP1, PBK, PCGF2, PCNA, PDCD4, PDGFRA, PDK1, PEG10, PFDN5, PIAS2, PIGR, PIK3CA, PIM3, PIN1, PKD2, PKM, PLA2G4A, PLA2R1,
PNPT1, POU2F1, POU5F1, PPARG, PPARGC1A, PPIA, PRDM1, PRDX3, PRKACB, PRKDC, PRPS2, PTBP1, PTEN, PTGS2, PTK2, PTTG1, PUF60, PVT1, RAC1, RARA, RARB, RASA1, RB1, RBBP4, RBMS3,
RBPJ, RCAN1, RCOR1, RELA, RELB, RHOA, RICTOR, RNF115, ROCK1, RPL11, RPL5, RPS14, RPSA, RUNX1, RUVBL1, RUVBL2, SALL2, SART3, SATB1, SEMA3F, SET, SF3B1, SHH, SIRT1, SKP2,
SLC7A5, SMAD3, SMAD4, SMARCB1, SMARCD3, SMC1A, SMC3, SMO, SNIP1, SNRPE, SNW1, SOX2, SP1, SPHK1, SPRY2, SRC, STAG1, STAT1, STAT3, STK11, SUV39H1, TARBP2, TBXT, TCEAL7, TCF7,
TERC, TERF1, TERT, TFAP4, TFRC, TGFB1, TGFB1I1, TGFBR2, THAP11, TIAM1, TMEFF2, TNFRSF10A, TNFSF10, TNFSF11, TNFSF13B, TOB1, TP53, TP63, TP73, TPD52, TRAF6, TRRAP, TSLP, TUSC8, TYMS,
UBE2L3, UBTF, ULBP1, ULBP2, ULBP3, USF1, USP28, VEGFA, VHL, VKORC1, VPREB3, WIF1, WNT1, WT1, WWOX, XPO1, YAP1, YBX1, YEATS4, YY1, ZBTB16, ZBTB17, ZFP36, ZNF217

Gene set: cmyc
